Relations of Homo sapiens SLC5A3 in MSigDB transcription factor motif sets, through Pathway Commons

SLC5A3 has its expression controlled by BPTF; DBP; LEF1; MYOD1; MYOG; NF1; PAX4; PAX6; PITX2; POU3F1; TCF3.